Organism: Gallus gallus
Source: Gene Ontology annotations
Aspect: molecular function
Evidence codes: IBA biological aspect of ancestor; IEA electronic annotation

Genes annotated directly (4):
- PLD1 (phospholipase D1): enables, IEA; IBA
- ENPP2 (ectonucleotide pyrophosphatase/phosphodiesterase 2): enables, IEA
- PLD6 (phospholipase D family member 6): enables, IEA
- GPLD1 (glycosylphosphatidylinositol specific phospholipase D1): enables, IEA

Further genes annotated to more specific terms (1):
- NAPEPLD (N-acyl phosphatidylethanolamine phospholipase D)

GO term: D-type glycerophospholipase activity
A glycerophospholipase activity that cleaves the second phosphodiester bond between the phosphate and phospholipid, releasing a phosphatidic acid.
Identifier: GO:0004630
Synonyms: D-type phospholipase activity; phospholipase D activity
Parent terms: is a glycerophospholipase activity; is a phosphoric diester hydrolase activity
Child terms with annotated genes: GPI anchor phospholipase D activity (1); cardiolipin phospholipase D activity (1); N-acylphosphatidylethanolamine-specific phospholipase D activity (1)
